Gene class: Lipid biosynthesis
Species: Homo sapiens
Database: Human Protein Atlas

Genes (168):
HACD1, PRKAB2, ELOVL4, CYP3A4, PTDSS1, PRXL2B, HSD17B8, MID1IP1, LPCAT2, AGPAT4, XBP1, AGPAT5, HPGDS, CHKB, SERINC1, LSS, CHPT1, FAR2, MECR, SERINC4, MBOAT1, FA2H, PNPLA1, OXSM, CYP27A1,
TBXAS1, LPCAT4, DEGS2, ELOVL7, MLYCD, PTGES2, SERAC1, ACACA, BRCA1, ELOVL3, EBP, FASN, LTC4S, CYB5R2, PMVK, TAMM41, SELENOI, LBR, PRKAA2, HACD4, ABHD5, MVD, CERS3, GPAT2, UGCG,
SCD, PGS1, PTGDS, CYP11A1, CBR4, CYP8B1, LPCAT3, MOGAT3, PTDSS2, GPAM, DEGS1, GPAT4, CRLS1, CYP11B1, HACD2, AGPAT2, MGLL, CDS2, LCLAT1, ACBD3, ETNK1, ETNK2, PTGIS, PEMT, CERS6,
MBOAT7, B4GALT6, TLCD3B, HMGCS2, CHKA, CYP1A1, FAR1, HINT2, IDI2, OLAH, PRKAA1, FADS2, CYP7B1, HSD17B2, AGPAT1, PRKAG3, CERS1, MOGAT1, CYP3A7, OSBPL10, PLA2G4A, PTGS1, MVK, HACD3, A4GALT,
PRKAG1, PRKAG2, CH25H, FADS3, TECR, FDFT1, SERINC5, MBOAT2, CEPT1, ELOVL2, PRKAB1, AWAT1, HSD17B7, ERG28, DGAT2L6, SCD5, AGPS, CERS2, ACLY, AGPAT3, HMGCR, ELOVL1, CDIPT, ISYNA1, NDUFAB1,
PC, TM7SF2, B4GALT5, THRSP, MSMO1, MOGAT2, CYB5R3, AWAT2, PCYT2, PTGES3, CDS1, IDI1, ACACB, LPGAT1, PCYT1A, DHCR7, MCAT, CYB5R1, SC5D, PISD, PTPMT1, LPCAT1, PECR, HMGCS1, ELOVL5,
GPAT3, PTGES, ELOVL6, HSD17B11, HSD17B12, PNPLA3, PTGS2, FDPS, PCYT1B, DHCR24, FADS1, HSD17B3, CERS5, HSD17B1, CYP51A1, CERS4, NSDHL, DGAT2
